GAD Gene-Disease Associations
Organism: Homo sapiens
Source: Harmonizome
Gene-disease associations curated from genetic association studies

## warfarin therapy
disease cluster belonging to disease group pharmacogenomic (Genetic Association Database)
Genes: CYP2C9

## virus diseases
Genes: TLR2, TLR3, TLR4, TLR7, TLR8, TLR9

## oxazepam glucuronidation
disease cluster belonging to disease group other (Genetic Association Database)
Genes: UGT2B15

## blastomycosis; brazilian; paracoccidioidomycosis
disease cluster belonging to disease group unknown (Genetic Association Database)
Genes: IL10, TNF

## smoking behavior; nicotine dependence
disease cluster belonging to disease group chemdependency (Genetic Association Database)
Genes: PTEN

## 2,3,7,8-tetrachlorodibenzo-p-dioxin; pharmacokinetics
disease cluster belonging to disease group metabolic (Genetic Association Database)
Genes: CYP1A1, CYP1B1

## violent suicidal behavior
disease cluster belonging to disease group psych (Genetic Association Database)
Genes: SLC6A4

## rhabdomyolysis
Necrosis or disintegration of skeletal muscle often followed by myoglobinuria. (Experimental Factor Ontology, EFO_0003867)
Genes: ACE, IL6, RYR2, TNF

## survival after allogeneic sct
disease cluster belonging to disease group immune (Genetic Association Database)
Genes: LCT

## acetaldehyde ethanol
disease cluster belonging to disease group other (Genetic Association Database)
Genes: ALDH1B1

## type ib (yellow) oculocutaneous albinism
disease cluster belonging to disease group other (Genetic Association Database)
Genes: TYR

## ocular albinism
Genes: TYR

## oculocutaneous albinism type 4
Oculocutaneous albinism type 4 (OCA4) is a type of OCA (see this term) characterized by varying degrees of skin and hair hypopigmentation, numerous ocular changes and misrouting of the optic nerves at the chiasm. (Orphanet Rare Disease Ontology, Orphanet_79435)
Genes: SLC45A2

## albinism, oculocutaneous
Genes: MC1R, OCA2, SLC24A5, SLC45A2, TYR, TYRP1

## oculocutaneous albinism type 2
Oculocutaneous albinism type 2 (OCA2) is a type of OCA (see this term) and the most common form of OCA seen in the African population, characterized by variable hypopigmentation of the skin and hair, numerous characteristic ocular changes and misrouting of the optic nerves at the chiasm. (Orphanet Rare Disease Ontology, Orphanet_79432)
Genes: MC1R

## hypermethylation of the mlh1 gene
disease cluster belonging to disease group cancer (Genetic Association Database)
Genes: MLH1

## impulsivity
Genes: COMT, DRD2, DRD4, SLC6A3

## nasal polyps
Polypoidal masses arising mainly from the mucous membranes of the nose and paranasal sinuses. They are freely movable and nontender overgrowths of the mucosa that frequently accompany allergic rhinitis. (Human Phenotype Ontology, HP_0100582)
Genes: CCL5, HLA-DRB1, IL1A, IL1B, IL4, TNF

## anaphylaxis
anomaly in a reaction manifested by localized or generalized reaction that occurs immediately (minutes) after exposure to an antigen to which the person/animal was previously sensitized; it is IgE-mediated, and mast cell activation and degranulation are hallmarks (Mammalian Phenotype Ontology, MP_0002531)
Genes: AGT

## leiomyoma
A cell type benign neoplasm that is a benign tumor of smooth muscle cells. (Human Disease Ontology, DOID_127)
Genes: ERCC2, FH, GSTM1, XRCC4

## energy intake
Total number of calories taken in daily whether ingested or by parenteral routes. (Experimental Factor Ontology, EFO_0003939)
Genes: AGRP

## hallucinations
Perceptions in a conscious and awake state in the absence of external stimuli which have qualities of real perception, in that they are vivid, substantial, and located in external objective space. (Human Phenotype Ontology, HP_0000738)
Genes: COMT, GABRB3, MAOB, PAH, SLC6A4

## major and bipolar depressives
disease cluster belonging to disease group psych (Genetic Association Database)
Genes: GNB3, SLC6A4, TPH1

## dwarfism, pituitary; pituitary dwarfism
disease cluster belonging to disease group developmental (Genetic Association Database)
Genes: GH1, GHR

## bigh3 gene mutations
disease cluster belonging to disease group other (Genetic Association Database)
Genes: TGFBI

## postoperative nausea and vomiting
Emesis and queasiness occurring after anesthesia. (Experimental Factor Ontology, EFO_0004888)
Genes: ABCB1, CYP2D6, DRD2, OPRM1

## achilles tendinopathy
disease cluster belonging to disease group other (Genetic Association Database)
Genes: COL5A1

## microsatellite instability
Genes: MSH3

## drug genotoxicity
disease cluster belonging to disease group metabolic (Genetic Association Database)
Genes: CYP3A4

## premature ejaculation
Genes: SLC6A4

